peripheral nervous system myelin maintenance
Homo sapiens, Gene Ontology annotations

The process in which the structure and material content of mature peripheral nervous system myelin is kept in a functional state.

Identifier: GO:0032287
Synonyms: myelin maintenance in peripheral nervous system; peripheral nervous system myelin sheath maintenance
Parent terms: is a myelin maintenance; part of myelination in peripheral nervous system
Aspect: biological process
Evidence codes: IBA biological aspect of ancestor; IEA electronic annotation; ISS sequence or structural similarity

Genes annotated directly (5):
- SOD1 (superoxide dismutase 1): involved in, ISS
- PALS1 (protein associated with LIN7 1, MAGUK p55 family member): involved in, IEA
- NDRG1 (N-myc downstream regulated 1): involved in, IEA
- PLEC (plectin): involved in, IEA
- PRX (periaxin): involved in, IBA
